Organism: Macaca mulatta
Source: Gene Ontology annotations
Aspect: biological process
Evidence codes: IEA electronic annotation

Genes annotated directly: involved in, IEA (5):
ERCC4, SLX4, TERF2, TNKS, TNKS2

Further genes annotated to more specific terms (16):
- STN1 (STN1 subunit of CST complex)
- HNRNPU (heterogeneous nuclear ribonucleoprotein U)
- TINF2 (TERF1 interacting nuclear factor 2)
- TERF1 (telomeric repeat binding factor 1)
- CDK3 (cyclin dependent kinase 3)
- ACD (ACD shelterin complex subunit and telomerase recruitment factor)
- TP53 (tumor protein p53)
- CTC1 (CST telomere replication complex component 1)
- HNRNPA1 (heterogeneous nuclear ribonucleoprotein A1)
- SOX7 (SRY-box transcription factor 7)
- DCP2 (decapping mRNA 2)
- EXOSC10 (exosome component 10)
- POT1 (protection of telomeres 1)
- NAT10 (N-acetyltransferase 10)
- PIF1 (PIF1 5'-to-3' DNA helicase)
- GNL3L (G protein nucleolar 3 like)

GO term: negative regulation of telomere maintenance via telomere lengthening
Any process that stops, prevents or reduces the frequency, rate or extent of telomere maintenance via telomere lengthening.
Identifier: GO:1904357
Synonyms: down regulation of telomere maintenance via telomere lengthening; down-regulation of telomere maintenance via telomere lengthening; downregulation of telomere maintenance via telomere lengthening
Parent terms: is a negative regulation of telomere maintenance; is a regulation of telomere maintenance via telomere lengthening
Regulates: negatively regulates telomere maintenance via telomere lengthening
Child terms with annotated genes: negative regulation of telomere maintenance via telomerase (17)
